Organism: Homo sapiens
Source: miEAA, miRTarBase mature

microRNAs (3):
hsa-miR-26b-5p, hsa-miR-182-3p, hsa-miR-183-3p

microRNA set: SCO2
